Gene set: abnormal male reproductive system physiology
Species: Mus musculus (genes given as human orthologs)
Database: Harmonizome dataset MPO Gene-Phenotype Associations
Description: An abnormal functionality of the male genital system. (Human Phenotype Ontology, HP_0012874)
Link: http://www.informatics.jax.org/searches/Phat.cgi?id=MP:0003698
Set type: phenotype
Association: gene-phenotype associations from phenotyping studies of knockout mice
Measurement: association by various assays depending on phenotype

Genes (698):
LDHC, CATSPERD, TEX15, RABL2A, CELF3, PRDM9, DIDO1, PRNP, RAD51C, MAB21L1, SCMH1, MEIG1, SYCP3, AGPS, LPIN1, HOXD11, PLCB1, TDRKH, GBA2, AGFG1, RAD21, BMP8A, SLC35C1, CCDC159, ODF1,
PPM1D, GDF5, PTDSS2, CELF1, TSN, SPEF2, HSPA2, UBB, HERC2, OCA2, OVOL1, HOOK1, PUM1, TEX12, SLIRP, DYNLT2B, NANOS2, ETV4, CLCN3, ESR1, NOS3, VRK1, LHX9, PEX3, NACC1,
MAFB, SCRIB, GOPC, CHD5, MPST, CDO1, PTCH1, AMH, LEPR, NR1D1, EHD1, MCM8, PRSS37, ASZ1, CCNE2, GJA1, MFGE8, HERC4, ATF4, MECP2, DDX25, EPHB6, ANKH, AKAP4, PAFAH1B2,
DMRTC2, NKD1, HOXD10, RXRB, VDAC3, SNAI2, PAPOLB, CACNA2D2, BRDT, VANGL2, REC8, OPRM1, DPCD, VASN, TIAL1, BCL6, CEP41, BOLL, GPX5, NPEPPS, B4GALT1, VPS54, DAZ2, SERPINC1, BSCL2,
SEPTIN12, ATP2B4, NKX2-2, ADGRG2, SLC9A3, HIP1, FSHR, TDRD9, SPESP1, BRCA1, NPR2, PIWIL1, TBXT, ZNF384, ZPBP, LIPE, TBC1D20, TNP2, SPTBN4, PIWIL2, GPX4, DYNLRB2, ASPM, CDK16, CBX3,
DMC1, LARGE1, PLAG1, SPACA1, CRTC1, IP6K1, MIR9-3, SH2B1, DCX, KCNJ6, PIWIL4, SYCP1, ABCG5, EYA4, NR0B2, CHD7, ZNF148, PPP1R13L, DPY19L2, ATP7A, NANOS3, FANCG, FOXN1, ATP1A4, CPEB1,
LOC101929327, PLA2G3, TRIP13, PICK1, GDF7, ARHGDIA, AIRE, ACSBG1, TSC22D3, TERB1, GRIA3, TARBP2, GMCL1, ARL6, RBP4, NEK1, KMT2C, CREM, DND1, TSSK6, TTLL1, SYCE1, IRS2, PGK2, PLEKHA5,
ZEB1, TPST2, CHTF18, CACNG2, WDR48, SULT1E1, PRKACA, SGPL1, CNR1, ATCAY, GABRG2, STRBP, SLC25A31, FKBP4, EGR4, EIF4H, INSL5, SH3PXD2B, PLA2G6, SEPTIN10, DYNLT2, TGM4, SHARPIN, AK7, SPAG6,
USP14, SEPTIN4, SPINK2, LUM, NR1H3, PHF13, NXF2, ADAMTS2, NKX3-1, PRM1, PDILT, SP4, CDK5RAP2, SGMS1, USP42, CYP17A1, TDRD7, CBY1, OTX2, CYP19A1, DNMT3L, TERC, CEP290, STK36, SMPD1,
MMEL1, ROS1, SLC4A2, INHA, CDK4, TP53, MGAT2, FHL5, CGA, CNTNAP1, CNPY4, GSX1, CLGN, VSX2, PLCD4, TNF, SEC23IP, ADCY10, SYCE2, PEA15, PRKG1, GALNTL5, CUL4A, RAD23B, TNP1,
ADAD1, STAM, MAD2L2, CLCN1, TAF4B, GTF2A1, HTR3A, CD59, GUSB, DDO, OAZ3, ENTPD5, DDR2, INSL3, AHR, AP3D1, IZUMO1, RAD18, GLRA1, PI4K2A, LHB, CLDN11, TRPV6, MAPK8IP2, ACOX1,
PIP5K1B, SPMAP2, AQP7, CNOT7, SPEM1, AGTPBP1, H3-3A, GHR, GHRHR, BMP8B, HSPA4, BTRC, YBX2, LHX3, ZAN, USP2, AKAP9, GAL3ST1, KDM4D, PKDREJ, ELK1, EVX2, BBS4, LFNG, RARA,
EN1, FMN1, MAGEL2, SLC14A1, SPAG16, TEX101, NOS1, TBPL1, KISS1, SPO11, LIN28A, UTP14C, SLC26A4, GNPAT, TBX3, RBM5, MORC1, KISS1R, AGO4, CIT, MEI4, SBF1, TAS1R1, ARID5B, PLEKHA1,
KCNU1, NXPH1, ZNF318, MDC1, SPAM1, MLH3, MAK, PRLR, MYBL1, BBS1, NPHP1, DYNC1H1, RARG, HYDIN, NR5A1, PANK2, PSME4, EHD4, EPB41L2, FOXP3, UNC5C, SMS, TASP1, JMJD1C, MCM9,
ROPN1, PCSK4, SLC19A2, CDKN2D, ATP8B3, STK11, SMARCAD1, NR2C2, PCYT1B, CDK2, PAFAH1B1, PLIN2, ROR2, STAT5A, RNF168, KMT2E, RXFP2, TEKT4, VDR, HSD17B4, NPC1, GLRB, DHH, NECTIN3, CPLX1,
NHLH2, GRM1, KIF1C, CSTF2T, PIN1, NKX2-1, WIPF3, NOTCH3, AR, CUX1, EWSR1, LSR, CACNA1A, ALKBH5, FGFR3, CATSPER3, UBR2, PRDM14, NECTIN2, CHDH, MAN2A2, SAMD4A, TEKT2, PPARGC1A, FADS2,
HSPA4L, BDNF, INSL6, ZC3HC1, KIF18A, GTF2I, SYCE3, RET, DMD, PMP22, HORMAD2, ING2, TDRD6, CTCFL, MAP3K4, POU5F2, MITF, CNBD2, APAF1, TDRD1, ADRM1, CSF1, HJV, DKKL1, BUB1B,
ATN1, SLC9C1, SUN1, HOXA13, CHRNA7, EXO1, ATM, SCARA5, MYO7A, ADA, L1CAM, CADM1, ELMO1, BRCA2, MAP7, KLHL10, SAFB, SIAH1, LMX1A, LIMK2, HMGB2, FANCL, SERPINE2, DDX4, UBE2B,
CYP26B1, H1-7, EGR1, MRNIP, GAPDHS, SYCP2, CFTR, RUNX1T1, BMAL1, SOX8, PPP1CC, BAX, LRP8, MCPH1, KCNN2, SPAG9, MPZ, CST3, CDKN1B, HBS1L, SULF2, PAX8, PMS2, ZNF35, TMPRSS2,
FUT1, FANCC, PATZ1, TSHR, GALNT3, TPGS1, HORMAD1, EPHA4, LHCGR, ENO4, KATNAL1, RSPH1, PABPN1L, SOX3, PLD6, XPA, TYRP1, GOLGA3, CLPP, EIF4G3, ADAM2, CRISP1, CHST10, AFF1, NSUN7,
NFIA, PRND, KIT, WT1, GRN, ZBTB16, ADAM1A, RANBP1, FUS, NCOA6, RNF41, DNAH1, SLC26A8, MEIOB, RIMBP3, BRWD1, SIRT1, FBXO7, STYX, MKKS, EMC10, LEP, ATXN7, HOXA11, HMGA1,
HOXB13, PGM3, ADCY3, GRIN1, POMGNT1, BCL2L2, RLN1, FZD4, EFNB2, DRC5, KATNB1, DERL2, FASLG, SIX5, TEKT3, CDC14B, FBXO47, CLIP1, WNT7A, MNS1, JUND, AFF4, ADRA1B, CAPZA3, SGO2,
CCNA1, TEX14, OCLN, HOXD13, MAP2, ADORA2B, CATSPER1, OTC, STX2, CDKN2A, MOV10L1, VIPR2, GAMT, SLC2A8, HSP90AA1, PRSS21, YBX3, PROP1, CKS2, TYR, WWOX, MEFV, INPP5B, MSH4, IGF2R,
PFDN5, RXFP1, SLC12A2, PIP5K1A, CCDC169-SOHLH2, NUP210L, MLH1, SIRT6, VGF, UBE3A, USF2, MAEL, BCL2L1, SLC9A8, PRM3, HSF2, KDM3A, ODF2, CLCN2, BUB1, CIMAP3, LBR, TTLL5, NPHP4, IMMP2L,
BBS2, PRDX4, CACNB4, BSG, CIB1, AMHR2, KHDRBS1, PTH2, ACE, PRKAR1A, TDRD5, APOB, RNF8, FKBP6, QKI, NDC1, PSIP1, DAB1, LGR4, ZGLP1, RNF17, HOXA10, FANCA, SERPINA5, CA2,
B4GALNT1, NCOA2, RELN, ELOVL2, FAM91A1, CATSPER2, TLR6, GTSF1, DHCR24, VIP, TALDO1, CTNNA2, MEI1, SLX4, FNDC3A, CATSPER4, GATM, E2F4, POLG, LNPK, TP73, GAL, GRID2, KITLG, MSH5,
DAZAP1, PAIP2, GNRHR, TMF1, SMCP, PLTP, RORB, POMK, PLA2G10, THRA, ATAT1, LMTK2, DMRT1, SMC1B, RHCG, HMGA2, CSF1R, PRM2, FSHB, RANBP9, SPATA22, USP1, TERT, RORA, ESR2,
RAD21L1, DGKA, ZPBP2, CAMK4, MTM1, M1AP, BBIP1, DNAJA1, HFM1, GGT1, SOX2, TAF7L, P2RX1, CSNK2A2, FOXI1, JAM3, CALR3, NEURL1, SELENOP, NSUN2, NCOA5, NR0B1, ETV5
